microRNA set: protein mannosylation (GO:0035268)
Species: Mus musculus
Database: miEAA, GO Annotations indirect mature

microRNAs (9):
mmu-miR-504-5p mmu-miR-466i-3p mmu-miR-1298-5p mmu-miR-592-5p mmu-miR-26b-5p mmu-miR-26a-5p mmu-miR-494-3p mmu-miR-3104-3p mmu-miR-669n
